# TENM1

Organism: Homo sapiens
Source: miEAA, miRTarBase mature

microRNAs (17):
hsa-miR-215-3p, hsa-miR-335-3p, hsa-miR-3658, hsa-miR-4536-5p, hsa-miR-4659a-3p, hsa-miR-4659b-3p, hsa-miR-4698, hsa-miR-4778-3p, hsa-miR-5680, hsa-miR-5696, hsa-miR-579-3p, hsa-miR-626, hsa-miR-6516-3p, hsa-miR-664b-3p, hsa-miR-6876-3p, hsa-miR-7154-5p, hsa-miR-8060
